# PMC9669814-jamanetwopen-e2242370-s001.pdf-5-PIK3CD PIK3CD

Organism: Homo sapiens
Source: Enrichr library Rummagene kinases
Set type: gene sets mined from supplementary tables of open-access papers
Resource: https://rummagene.com/

Genes (30):
- FGF2 (fibroblast growth factor 2)
- CDK6 (cyclin dependent kinase 6)
- ATRX (ATRX chromatin remodeler)
- CEBPA (CCAAT enhancer binding protein alpha)
- IDH2 (isocitrate dehydrogenase (NADP(+)) 2)
- BCL2 (BCL2 apoptosis regulator)
- CCNE1 (cyclin E1)
- IDH1 (isocitrate dehydrogenase (NADP(+)) 1)
- CUX1 (cut like homeobox 1)
- ESR1 (estrogen receptor 1)
- TNF (tumor necrosis factor)
- KRAS (KRas proto-oncogene, GTPase)
- RRM1 (ribonucleotide reductase catalytic subunit M1)
- PGR (progesterone receptor)
- CYP1A2 (cytochrome P450 family 1 subfamily A member 2)
- BRD4 (bromodomain containing 4)
- PDGFRB (platelet derived growth factor receptor beta)
- CALR (calreticulin)
- BRAF (B-Raf proto-oncogene, serine/threonine kinase)
- TERT (telomerase reverse transcriptase)
- ABCG2 (ATP binding cassette subfamily G member 2 (JR blood group))
- RB1 (RB transcriptional corepressor 1)
- SMARCA4 (SWI/SNF related BAF chromatin remodeling complex subunit ATPase 4)
- AFF1 (ALF transcription elongation factor 1)
- STK11 (serine/threonine kinase 11)
- PIK3CG (phosphatidylinositol-4,5-bisphosphate 3-kinase catalytic subunit gamma)
- AKT1 (AKT serine/threonine kinase 1)
- EPCAM (epithelial cell adhesion molecule)
- BCR (BCR activator of RhoGEF and GTPase)
- NOTCH1 (notch receptor 1)

Study: PMC9669814
